Organism: Sus scrofa
Source: Gene Ontology annotations
Aspect: molecular function
Evidence codes: IBA biological aspect of ancestor

Genes annotated directly (1):
- IL9R (interleukin 9 receptor): enables, IBA

GO term: interleukin-9 binding
Binding to interleukin-9.
Identifier: GO:0019983
Synonyms: IL-9 binding
Parent terms: is a growth factor binding; is a cytokine binding
